# STAT4

Organism: Mus musculus
Source: Enrichr library JASPAR PWM Mouse 2025
Set type: genes with a predicted binding motif of a transcription factor near the promoter
Resource: https://jaspar.elixir.no/

Genes (2499):
Slc16a8 Pex14 Slc29a4 Hkdc1 Stt3a Flg ZNF189 Steap3 Nagpa Atp12a ZNF34 Usf1 Gabrr2 Sigirr Hoxd1 KIAA0040 Wdr20 Socs2 Rbm7 Xrra1 Vwa5a Card11 Or5m11 Bnip1 Serpina10
Eno2 Pygl Atat1 F3 Epb41l4a Fzr1 Entpd1 Tank Senp2 Sycp3 Gpr85 Myo1f Dvl1 Ubxn2a Crocc2 Rnf144b Tmem268 Dnajc5g Capza2 C1qtnf5 Nr0b2 Cblif OR5T2 Dyrk2 Mms19
Or10ad1 Fgf18 Tctn2 Homez Ptk2b Mybbp1a Eef2k Col12a1 Il10rb Mcidas LPA Psme1 Ssb Cul1 Msh6 Ap1ar Unc13c Samd13 Efhc1 Smco1 Cyp7b1 Exoc1 Or5al1 Spata1 D630045J12Rik
Casp7 ZNF780A OR51C1 Pcare Usp6nl Defa6 Mrpl33 Ccdc148 Angpt1 Pianp Slc10a6 Aph1b Oas2 Tgm1 ZNF763 Med15 OR5F1 Srfbp1 Rtl8c Cd6 Oprk1 Dab2 Mmachc Gramd2b Slc5a10
Myl1 KIAA2012 Coxfa4 Sdcbp Gdpd1 Crb1 Sufu Acsl6 Tet2 Fndc8 Hoxb4 Pih1d1 Oosp2 Lad1 Pgbd1 Telo2 Qpct Fbxo17 Ifi211 Mrps27 Abracl Mrps9 Ttbk2 Dusp11 Vrk3
Tlcd2 Ubxn6 Esx1 Calcr Wnt16 H2ac4 Psd4 Smarcal1 Fbxw20 ZNF839 Pdcl Rdh14 Ccdc85a Fam171a1 Sde2 Ncbp1 Gcgr Fam131c Asb4 Syne4 Cep128 Ddx56 CLDN34 Or51e2 Mplkip
Lyrm1 Dlg5 OR4C45 ZNF45 Rbm26 Sgcg Ifi44 Uspl1 Pars2 OR5P3 Inhca Smim8 Hspb1 Drd5 Pnpla6 Ca6 Ap1s1 Ptprg Slc71a2 Or8b8 Hnrnph1 Tmem225 Zzz3 Commd6 Tdo2
Fmo4 Sec24a Tex13d CES3 Bag4 Slc50a1 Ly6h Psca Pnkd Apof Glipr2 Ccl2 Fanci Ticrr Scpep1 Tmub1 Art3 Tulp2 Prss2 H6pd Gpr158 Snx10 Lifr Mtrf1l Alyref
Pheta2 Cpvl Saxo4 Alox5ap Fjx1 Magohb Klhl6 Spata31h1 Brcc3 Psen1 ZNF510 Gpr4 Ppp1r42 Arl9 Mims2 Zfp57 Tigd2 Klhl1 Rasl10b Mpg Zfp142 Ccdc71 Ivd Nfkb2 Clasp2
Metap2 Polr3k Zfr2 Sdhaf3 Rnase1 Idh3b Cish Ostm1 Champ1 Syn1 Zfp260 Zdhhc7 OR4X2 Cldn20 Cngb1 Nxf1 Zc3h7b Obscn Taar1 Mtor Zdhhc22 Pex19 Polr1d Pnma5 Dnaaf3
Atf4 Insrr Ung Gna14 Foxn3 Orc4 Atp6v1c1 Sltm Pkia Cfap161 Ccdc93 Fbxl19 Nnt Senp6 Specc1 Svil Slc25a23 Ubl7 Syne1 Or5d3 Hsd17b14 Anks3 Gprc5c Trim66 Cnga4
H1f0 Golgb1 Pigt Slitrk2 Map7 Chgb Lmnb2 Klkb1 Il36g Tecta ZNF561 Gapdh Tecr Fgd1 Slc22a13 Trrap Naa15 Cks2 Pim2 Slc44a4 Phb1 Or5m8 Gabrg1 Klrc1 Terf2ip
St8sia1 Dlec1 LOC107987479 Tmem82 Cd79b Slc12a6 Phyh Slc52a3 Creb3l1 H2al3 OR8G5 Ankrd44 Laptm5 Slco2b1 Crb3 Tmprss13 Ctnnd1 DNAH7 Il22ra2 Ccdc71l Slc35b4 Naga Dnajc13 Dlgap5 Mrps26
Klhl9 Gpr18 Ube2v2 Ttc9b Ccl11 Pacrg OR4X1 Or52e4 Ankrd37 Ovol3 Rpgrip1l Ppm1k Cnot2 Btg4 Phyhd1 Miox Mtcl3 Th Hnrnpc Gja5 Neil2 Trim5 Egr1 Depdc7 ZNF282
Gpr52 ZNF892 Tmtc4 FAM9B Gba1 Tbr1 Kl Samhd1 Bhmt Tssc4 Nanos2 Gls2 Myoz2 Ankmy1 Aldh18a1 Pip4k2c Ppil2 Klrb1 Or4e1 Zc3h12a Hcn4 Scgb3a2 Slc9a4 Ppt1 Dusp5
Etaa1 Crygs Or4p4 Nat10 Nsmce2 Catspere1 Dcakd Nicol1 Smim46 Adamts13 Kcnt1 OPN1MW3 Rpf2 Cmc1 Sh3bgrl Cavin2 Cntln CCL21 Or6c70 Sympk Olfml1 Trpv1 Btbd18 Pde11a Gstt2
Slc27a6 Rimklb Msantd2 Or8b3 Ttr Rbmxl1 Tex48 Hdac4 Tfe3 Sh2b2 VN1R5 Snd1 Atf6b Mettl21a Exosc2 Bpnt1 Dmd Serbp1 Id2 Pdzd7 Tinagl1 Cwf19l2 Cst3 TCL1B Trim50
Or4c12 Cited4 Hc Agk Fbln7 Kmt2e CYP3A5 Rasgrp4 Arpp19 Arhgef7 Tm4sf20 Nfasc Fastkd2 Tlr1 Hscb Mycn Eif3j1 REG1A Mlh1 Or52n2 Vwc2 Leng1 Pla2g4d Or2ag2 TAS2R10
Wdpcp Fgf9 Tmem109 Prickle2 Fdcsp Dhtkd1 Tirap Tcaf2 Lpar6 OR5K2 Rap2c Lrriq1 Ca14 Cbln2 DEFB110 Vps50 Pagr1a Lgals3 B4galnt1 Coro1a Or6c6 Nrp2 ZNF77 Ccdc167 Fbl
Nme9 Lpin1 Ppp2r1b Masp2 Mkln1 Gan Oas1b OR7G2 Ogn Deaf1 Prdx5 Rcsd1 Actr10 Vdr Catsperd Tas2r146-ps1 Agr3 Dennd10 Timm9 Pik3r5 Trp53 Mocs2 Tnfrsf9 Cox15 Sdhaf4
Spag6 Rnf182 Mrps17 Dlx4 Spcs3 Dcstamp Cpxcr1 Cdh12 Pi4kb Ppp1r12c Parp11 Pkib Glipr1l1 Gdf11 Cd274 Ccdc196 Ptges2 Slc25a15 Btf3l4 Kiss1 Jrkl Pcdhb4 Rbp7 Or11h7 Cxcl14
Prkn Il6ra TAS2R13 Lin37 Arl14 Cald1 Bhlhe40 Palld STEAP1B Mphosph9 Fdxacb1 Irf3 Dgkb Rph3al Or13j1 Gdnf Calb1 SULT1C3 Vmp1 Or5i1 Otud7a Bcl2a1a Meioc Lrig3 Keap1
Slc17a4 Ppp1r1b Opn5 Mroh7 Shmt2 Lactbl1 Ccr5 DEFB105B Agpat5 C1ra Zkscan8 Ndufab1 Bbc3 SERPINA1 Poll Rhbdd3 Slc16a11 Strit1 Or5ar1 Csf2rb Dhx35 Krt79 Rfxank Tctn3 Cope
Cpne7 Rab42 Xkr9 Rundc1 PPP1R2C Rdh16 Galnt12 Fgfrl1 Fer Pkn3 Mgam2-ps Fam217b Gca Taf13 Fzd7 Crybg3 Ttc12 Kcnip4 Zfp598 Dis3 KHDC1L Nutf2 FAM25G Sepsecs Tnfrsf18
Ak1 Tshr Prkaa1 Selenom Kpna2 Zfp655 Pxdn Leprot Icam1 Inpp5f Cdc14a Rhod Mindy3 Tnnc2 Or13a1 SGO2 CALML5 Pdgfd Ptprb Nvl Ush1g Mrm3 Itpa Gpr34 Fam120c
BUB1B-PAK6 Dhrs13 Otud5 Tacr1 Naa60 Stx19 Fgfr1op2 Cilp2 Spata45 Asb13 Rnase6 Adhfe1 Tlcd3a Otud1 Or5b3 Qrfpr Dsg1a Usp5 Tmem74b Epm2aip1 Mrpl42 Elob Wnk3 Cfap90 Uba1
Fam13c Chchd5 Dclk1 Ttc34 Slc7a9 Il22 Slc41a1 Slc38a4 SERPINB1 Hoxb3 KRABD1 Arid1a Surf1 Clcn7 Map2k6 Lpp Dhrs2 Atp6v0a4 Bpifa2 ZNF582 Lrit2 OR51V1 Dmac2 Cd209a Rbx1
Zfp3 Lrrc73 Atp8a1 Sox7 Ccn2 Jakmip2 Spmip5 Umod Ahsa1 Rbm8a Mdn1 Ranbp6 Nsun2 Ccl24 Catsperg2 Abcb1b Or52p1 Tmem209 Lyzl6 Pam16 Atad1 Cd226 Setdb2 Shc3 Ifit1bl2
Gk2 Ccin Ears2 Plin4 Slc6a19 Sectm1b Ncbp3 Emb Acp3 Spag11a Cul2 Nlrp12 Taf1b Acod1 Brd3 Prpf19 Pex5l Ctxn2 Srsf3 Atoh7 Rtp2 CCZ1B TRIM22 Megf10 MS4A6A
Akap13 Kif20b Nppc Rnf7 Cyp1b1 B3glct CES2 Bcl9 Phip Hamp Shroom2 Mapk10 Mst1r CTAG1B PRR23B Mapda Or5ap2 Tenm2 Tekt5 Aadacl4 Ppp1r3d Amotl2 Rnf114 Slc37a1 Ctnna2
Mrpl24 Faf2 Dcun1d5 Esrrb Mpzl2 Polg2 Homer3 Lin9 Slc8b1 P2ry13 Elp3 Tnfsf15 Ubqln3 Gng5 Zxdc Fam181b Gpatch2 Bcl11b Marchf1 Myadm Spice1 Cxxc1 Rcbtb1 Mon1a Gphb5
Nlrp5 Fcamr OR10AG1 Meig1 Edrf1 Ncln Myo1e Nmi Cxcr6 OR7D4 Dab2ip Polr1b Creld1 Fcna Oscp1 Ifnar2 Nhlrc3 Wdfy1 Cubn Ubac2 Usp37 Fgfr4 Scamp4 Mogat1 Plppr2 Bst2
Myrf Tex50 Hs3st2 Adgb Pdcd1lg2 Klk6 Cfap141 Shmt1 Amelx Blvra Brms1l Or4f17 Heg1 Fpr2 FXYD6-FXYD2 Slirp Ccdc89 Trem2 Musk Rps19bp1 Asb5 Pmfbp1 Tceal6 Pex7 Cops2
KRTAP13-3 Gpr39 Rnf26 Onecut1 Tdg Nans Or2l13 Capns2 Akr1b10 Mmd Cnih1 Ccdc178 Prdm2 Ferd3l Serinc4 Pigk Asb14 Tex261 Plac8 Naa80 UGT1A3 Fezf2 RBMY1D Gnb1 Or6c1
Eps8 Rwdd1 S100a10 Acsm5 Capn6 Tmem141 Gpr171 Serpine1 Esco2 Uqcrq Bclaf1 Epha6 Rasal3 Tmem174 Dynlt3 Chchd10 Eif4g1 Slc38a1 Chrna6 Hes7 Slc38a9 Anapc5 Mgat4c Sharpin Il25
Guf1 Spata31g1 Ccdc8 Dthd1 Cmtm3 Spock3 Obp2b Serpina12 ERVFRD-1 Cers2 Spsb3 OR2A1 Dlc1 Casp6 Clec2d Il2ra Hsd17b3 Cutc Hmgb4 Ccr6 GTF2IRD2B Nop53 Itga2 Adat3 Dck
Ift56 Cldn10 Ssmem1 Slc25a4 B3galt2 Armc5 Ift27 Spns1 OR10H2 Chic1 Fndc7 Il16 Ap3b1 Rdh5 Ptprc Ccdc177 SLFN11 Rpl35 OR2T5 Pabpc4l Rcan3 Armh3 Mzf1 OR14C36 Med31
Csrp3 Gcnt4 Vav3 Fscn1 Ca2 OR5T3 Gbp4 Lrrc52 Cldn5 Mlc1 Gphr Thumpd2 Ptx4 Nedd4l Ndufa2 Slc6a5 Adam28 Upf2 Olig3 Slc39a8 Nek5 Proser2 Plekhs1 Or8k3 Enpp2
Tfeb Fbxl15 Kdm8 Rorc Nid1 Ap2s1 Dux Adamtsl3 ZNF383 Or56a3 Ubxn7 Cdr2l Mcc Or2h1 Nt5c3 Ddx49 Snw1 T INS Kcnab1 Exoc6 Limk2 Serpinb10 Fgf12 Atp6v1h
Rad52 Medag ZNF446 Tex13b Atp1b4 Itga10 KIAA0825 Zscan2 Mob3c Irgm1 Zcchc4 Wdr74 Pcdhga5 Tspan6 Vps33a Sftpd Cfap210 Krtap5-2 Ppil3 Hgh1 Mef2c Urad Ccdc125 Pcdhb5 Rsbn1
Crx Erich4 Slc22a14 Rbbp9 Rgs18 Tafa2 Reep4 Elf4 Reps1 Ina Il11ra1 Rgs20 Mitd1 Pard3 Rbck1 RIMBP3C Tango6 Phactr1 Nebl Gnb1l Svs3a Qtgal Polr1a Atp13a1 Pnliprp1
Phf11 Elovl1 Zfp335 Gpbar1 Prr5 PRAMEF7 Heatr3 Ccdc97 Cd48 CYP2J2 Fam180a Sall4 Tmx1 Myo3b LY6S Catsper1 Sar1b Uty Pcm1 SLCO6A1 Slfn14 Ube2q2 Mindy4 Cxcr1 Ugt1a6a
Tmem208 Or8b12 Tmx2 Ttc29 Mmp13 OR5K4 Cd302 Trappc11 Frzb Rnaseh1 Or11g2 Zfp128 Snip1 Tmem61 Tmem213 Ptp4a1 Guca2b Pak1ip1 Ccdc152 Utp23 Cldn25 Dmgdh Ankdd1b Dmtf1 Tead1
REG1B Plac8l1 Pabpc6 Tanc1 Rps6ka5 Mrpl54 Trpc7 Med7 Or52a5 Neu4 Oxct1 OR4C6 Kcnv2 Tom1l2 Slc36a2 Sohlh1 Spata17 OR4C46 Dusp13b Ldha Or8j3 Snai1 Sorbs1 Nnmt Npr2
Galr2 Srxn1 Tomm70a Ackr1 Mroh9 OR2T7 Adra1a Hsd3b1 Cnot6 Mrpl50 Thoc2 Ttyh2 Slc51b Ubfd1 Adamts17 Tal2 Acer1 CNTNAP3C Potefam1 Or10a2 Krtap8-1 Prdm10 SPATA31A1 Dtd1 Tada1
METTL2B Dync2h1 Ctse KIR2DL4 Rnf168 Mmab Srpx2 Pdcd7 Fbxw10 Ifi35 Pmel Dzank1 Agap1 Ccdc24 Ly6g6f Zcchc3 Gemin6 Spatc1 TCP10L Ucn2 Psmd2 Rpl4 Dclre1c Kcnt2 Acot1
Pof1b Shprh Fhdc1 Fermt2 Bcl6 Hoxb6 Ccl8 OR7A17 Clec1b Rnaseh2c Nedd9 Pcdhb12 Dsc3 Kars1 Trim23 Kbtbd7 Cep15 Efhb Gata6 Pla2g2c Apoc3 Chia1 KRTAP4-3 Dctn4 Rec114
Pde4c CLEC18C Slc19a1 Cd34 Gtpbp3 Tes Tceanc Sumo2 Plac1 Traf7 Dpep2 KIAA0586 LCE7A Sccpdh Fam174a Ackr4 Cx3cl1 KRTAP4-5 Pmp22 Pxmp2 Or6c76 Zfp488 Vdac2 Kcnj16 NT5C1B-RDH14 Pi15
Katnb1 Acad10 Iapp Mageb6-ps Kng1 Igsf1 Impdh2 Cst11 Styx Adcy7 Pla2g10 Vtn ZNF845 Dido1 Hbq1a Vsig4 Ankra2 Or9q2 Arl2bp Pla2g2a Med26 Ctsk OR12D3 Fam161b Uimc1
Capn8 Ascl4 Cwc25 Spam1 Dpcd Mfap5 Sec31a Slc10a2 Or2a25 Nlrp4e Ffar3 Nr1i3 Gsdma Garin5b Abcc6 Ndc1 Dnah12 Tbc1d30 Dcaf8 Qars1 Stxbp6 Mrpl13 Syt9 ADH1B Fshr
Zkscan4 Lrig1 Gclm Rprd2 Spef2 Trpt1 Zap70 Lrrc51 Afap1l1 Mrpl44 Psmd3 Desi2 Rlig1 Birc7 A1cf Il17f Or10q1 Dnajc8 Fam111a MS4A4E Snx33 Gnao1 Zfp474 Igbp1 Ogfrl1
Pkd1l3 Cdca3 ZNF180 Agpat4 Mcmdc2 Fcrl1 Entpd4 St6galnac1 Gjb5 OR5AC2 Pmm2 Smim31 Stmnd1 Acot9 Lnx2 Rasl11a Cd40lg Pigm Cdc25b Gorasp2 Adh7 Smim38 CYP4F8 Slc9b1 Zfp697
Zfp329 Mxd3 Tmem70 Arf6 Tra2a Etv6 Rnf125 Tsga13 Elfn1 Or10x1 Fbxo48 Pcdha4 RNF113A Ints4 Eif4ebp1 Ctu1 VN1R4 Asah1 Capstert Nod1 Ifna7 Gfral Lipk Amtn Slc4a9
Hemgn Card6 Polr2f Gabarapl2 Cog8 Tnrc6a Lrrc2 Fabp2 Colec10 Mmp12 Gabra3 Rmi2 Snf8 Lmo3 Sema4b Cdk2ap2 Scrt2 Spink8 Commd9 Gata3 Slc4a2 Spink1 Plcd1 Tmem126b Smc4
Carns1 Igf2bp1 Ctxnd1 Mettl9 Ftcd Cenpl Esr2 Lama4 Abhd17b Crisp2 Crisp3 Gabpb1 Mmgt1 LOC102724652 Rtn4 N4bp2l2 Gal3st3 Socs3 Tor1a Tmed7 Tnip3 Ptges3l Aspm Kcnh8 Proser3
SULT1A4 Cept1 Ms4a3 Tyro3 Dalrd3 Cert1 Pdcd2 Atp6v1g1 Gng11 Rab35 Tlcd5 Rgn Fyn Mageb2 Adam23 Fam237b Fam81b Zik1 Cimap1a Gbp6 Alpk1 Mrpl30 Mcat Cdpf1 Tmem218
Adi1 Mgarp Cep164 Tnni2 Arl10 Prok1 Rxfp2 Commd7 Slc25a29 Psrc1 Tmem163 Zpld1 Pnisr Pdcd4 Cyth2 Or5an1 Papola Cyyr1 Fate1 Klf1 Bub1b Clec1a Ptger2 Ucma ZNF597
Mrpl32 Exph5 Dnajc16 Pdzd2 Tnfaip2 Fstl5 Gstm4 Atp2b4 HLA-DMB Tsks Vps41 Klf2 Tspan1 Trpv3 Tedc2 Tpgs1 Nip7 Rnf19a Golga7 Tesc Rexo4 OR8H3 Ift80 Tinf2 DEFB107A
Snx11 Npas1 Or11h4 Sorbs3 Mdc1 Ces1g Maml3 Cers6 Or1n2 Hoxc6 Lhfpl3 Tmem273 SPINK9 Clpb Phlda1 Zbtb11 Mark4 Klhdc1 Scg3 Chi3l1 Tacr3 Hyal4 Fhip2a Lamtor3 Kcnj5
Hao2 Gpx8 Smpd4 Tlr6 Stk4 Fyco1 Cops3 Fcrlb Selenbp1 Fam220a YAE1 Ccdc182 Prkch Lamtor2 Bpifb1 Uqcc4 Exosc4 Tnfsf13 Syne2 Akirin1 Ednra Mag CEACAM21 Dnaaf8 Eif4a3
Pabpn1 Cars2 Eef1e1 Csrp1 Mtm1 Man2c1 Saa4 Ttf2 Trim2 Tafa1 Spock1 Magea10 Fam50b Pla2g2f Slc30a3 Eml2 Myl6b Lrrfip2 OR7E24 Spint1 Nolc1 Asic4 Nipal4 OR2AJ1 Dennd3
Srpx Ndufa3 MIURF Coq8b Clec10a Pcdhb15 Pde6b Hace1 Nhlrc1 Bmal1 Nsd3 Flrt3 Prps1l1 Xxylt1 Ang Zfpm1 Msantd5 Dmap1 Il13 Ptpra Plscr1 Ear3 Or51b6 Vill Stpg3
Slc9a2 Slc9a5 Zbtb17 Tmem71 Tmem182 Ube3d Cpt1b Adamts7 Apex2 Lars1 Mterf1a Mpz Hspe1 Ddc ZNF724 Alkbh1 Havcr1 TAS2R14 Klk1 Nipal2 Sec24c Smim10l3 Tmem54 Pdcd10 LOC112694756
Odad2 Adam18 Pnrc1 Pcdhga10 Adra1b Lmbr1 Atic Hnrnpm Lsm1 Cdc42ep1 Dnajc25 Tmem129 Npsr1 Kctd20 Mdh1b Sass6 Olfm4 PWWP4 KRTAP10-11 Upk1b ISOC2 Npc2 Tab3 Enox1 Slc22a16
Pi16 Fam81a Pter Pik3c2g Pcdhb9 Rhpn1 Zkscan14 Sema4a Ano2 Slx4 Maob Foxr2 Usp11 Nlrp3 Des Tspan7 Ccnh Or51f1 Dcdc2a Fbxw8 Muc1 Tmem232 Lrrc46 Mbd4 Bmp5
Crispld1 Tmem64 Gimd1 Lypd6b Or6b1 Cgrrf1 Gria2 Chchd6 OR10G2 Or9k2 Creb3l4 OR8U1 OR4A16 Tmem270 Seh1l Ly9 Fbf1 Or5d14 Glra2 Patl1 Sh3bgrl2 Eno1 S100a9 Lsm2 Lix1
Top1mt Ogfod2 C1s1 Tbx15 Clec4n OR7G3 Slc7a13 Slc15a2 Fto St7l Spaar Gipc3 Pcdhb2 Ltk Rhoc Gli1 Wars2 Insig2 Mrgprx1 Plekhg1 Retnlb Rora Ttc23 Slc28a2 Eif4enif1
Vps72 Hoatz Slit3 Zfp14 Vps45 Dynll1 Fhl5 ZNF605 Krt222 Frmd7 B3gnt4 Uqcrh Map4k2 Nubp2 Csn1s1 Ampd2 Usp9y Ptpre Xcr1 Slc25a17 Or4c11 Ppp6c Ptpmt1 Rab17 Trim11
Nrsn2 Vipas39 Hspbp1 Bpi Osr1 Capza1 Myom2 Cpne8 Lrrc3c Tm6sf1 Wdr45 Pdia4 H2bc13 Gfus Loxhd1 Adgrf4 Or1n1 CLEC4C Serpinb9 Tada2a Tmco2 Cstb Zfp148 Tmem220 Nfs1
Or5d16 Aup1 Plekha3 Tenm4 Dnah11 Parva Ccdc201 Bcs1l LRRC37A2 Cimip6 Calb2 Heatr1 Mat1a ZNF44 Mrs2 Eif3m Gpr82 Ugt1a7c Ngdn Or4c15 Or1m1 Med27 Ssc5d Fabp12 Klhl26
Zmpste24 SERPINA3 Ccdc47 Islr2 Copb2 Capn10 DEFB118 Paqr8 Ckmt2 Pigu Muc5ac Ttll13 Coq3 Psmd10 Ccnj Trpv2 Cacna2d2 Hnf4g Diablo Tmem35b Gpr137b Or6x1 Glb1l3 Colec12 Galntl6
Mrrf Rhoq Zfp512 Sh2d3c Ppp1cc DCAF4L2 Taf1a Nanos3 Amt Frrs1 Gale Fmr1 Upk3b Pln Dedd Micu3 Chmp2b Man2a1 Btbd17 Dnal1 Reg4 TGIF2LY Them5 Vcam1 B3gnt8
Nif3l1 Ociad2 Cpa4 Prelid2 Pdzk1ip1 Dusp28 Glul Prdm1 Kansl1 Tpx2 Gpn3 Dync1i1 Steap4 Inmt Hsp90b1 Krt73 Naaladl2 Gtf3c3 Igfbp4 Ifne Catsperq Fam217a Mrpl58 Gimap7 Pgap1
Hspb6 Coasy Calu Sf3a3 Utp11 Mkrn3 Arhgef16 Wdr83os Ift70b Or52e5 Mars1 Or52r1 Dram2 Cib1 Pdgfrb Mogat2 Ccdc192 Lrrc49 Senp1 Arhgap10 Cartpt Dusp9 Slfn5 Psma2 Fhod1
Ndufb2 Necab1 Tti2 Nr2c2ap Noct Park7 Il33 Sox9 Lamp5 Arid4a Bcr Twf2 Poli Obi1 Rasal1 UTP14C Nwd2 Dcun1d1 Parm1 Washc5 Pcdhga6 Slc30a2 Mdh1 Gsdmc Hadh
Postn Slc6a15 Rnd3 Ccdc61 Msmb Zwilch Frat1 Glis1 Mrpl40 Or4b1 Larp4b Arg2 U2surp Lrrc45 Zbp1 ZNF274 Nat8 Slc27a1 Mark2 Selenop Sft2d2 Otor Nupr1 Rimoc1 LOC124905743
Pla2g4a Lhfpl7 Nsun5 Cd59a Gzf1 Urm1 Cwc22 Faap20 Megf6 Taf15 Gprasp3 Mageb5 Zfp212 Snap23 Eif1ax Mrpl53 CRIPTO3 Erc2 Tmem144 Aig1 Nek10 Zscan29 Nkx1-2 Or5d18 Slc22a4
Clnk Nqo2 LY75-CD302 Triml2 Ptrh2 Babam2 Hsbp1 Hmox1 Itih4 Micall1 Atg4a Crabp2 Tmem59 Hmgn1 Or2b11 Zfp770 Ptprcap Prss48 OR5P2 Zfp689 H2ap Tmem69 Hps1 OR1A2 Ctnnbl1
Erbin Phf6 OR5H15 Zfp42 Eif5 Kifc2 Jpt2 Pou2af2 Vhl SPIN2B Pigp Apoc2 Rhbdd1 Arln Calml4 Cpeb4 Miga2 Dspp Cdkl5 Tatdn3 Chd8 Slf1 Mpeg1 Or5m9 Or8d1
Abca1 Rrp1b Eloc Cldn7 Pyroxd1 Nfatc3 Vash1 Mcm3 Ccdc74a Samm50 Sema3e ZNF420 Pcdha12 Tsc22d4 Fxyd2 Slco1c1 Sri Pcnx4 Rsbn1l LILRB5 Ccdc181 Adcy8 Pom121l12 Pcolce Pdzd9
Sult2a1 SLC22A9 Riox1 Lcmt2 Nt5e Lrp12 Adad2 Rgs5 Pipox DEFB130B Ripor3 Lrrk2 Nfatc4 Tgfbrap1 Nlrc5 Card14 Prdx1 Or10a3 Ldlrad3 Tbrg4 SLFN12L Pole2 Lzts1 Tmbim1 Ctxn3
Mipep FAM90A19 Vps53 Fabp9 Thbs4 Cltc Rnf150 Akt2 Eqtn Zfp92 Smim26 Lrcol1 Arhgap1 Pebp4 Tmem139 Sirpb1a Ift38 Itsn2 Ppy Ldb2 Orai1 Dot1l Gdf6 Slc35f2 Wbp2
Rbks Psmg4 Ubl4a ZNF747 Prr16 Ergic1 Pir Rpl35a SFTPA2 Iho1 Uxt Ezh1 CYP2A7 Knl1 Stk24 SERPINB3 Islr Tmprss11a Acacb Saxo1 Cd200r1 Sh3d19 Tmc4 Gzmb SIAH1
Sav1 Nprl2 Rsl24d1 Crebrf Cnpy2 Fundc1 Ier3 Mfsd2b Shld3 Prss23 Hnrnpr Rnf32 Secisbp2l Coq7 Zfpm2 Ripor1 Lrch2 Pax2 Nprl3 Kri1 Tango2 Papolg Dynlt4 Bmp15 Map6
Cacna2d3 Gng4 Ankar Krtap4-1 SPATA31F1 Ckm Cep112 Ahcy Ankrd22 Kifap3 Or1q1 Txnrd3 Tulp3 Apba3 Crkl Plp1 Tspan31 Tgm2 Zfp12 Med24 Sftpb OR7G1 Zfp775 Stk39 Pprc1
Gabrq KRT6C Cox7a2 Rpl7l1 Rab3b Fbxw11 Eya3 Zmynd19 H2ax Lrrn2 Adipoq Lipt1 Sos1 Card9 Drd4 Pcdhgc5 HSFY1 Eci2 Atg16l1 Pla2g4f Map9 Dnajc5 Dtna Or10d3 Sycp2
Fam50a Dio2 Kcnma1 Bmpr2 Pomc Mrpl10 Gmfg Phc1 Sgk3 FKBP1C Zbtb34 Rnf11 Hspa1b Rbm45 Eny2 Tubgcp3 MORC2 Rnf126 Etv1 OR2AP1 Gpsm1 CHD9NB Mapk11 Hhatl Slamf1
Dtd2 Psmd4 Mllt10 Ttc32 Polk Tmem186 ZNF266 ARMCX5-GPRASP2 Brip1 Foxj2 Cfap65 Glod4 Sema3c Nostrin Pfkfb2 Phospho2 Megf8 Wipf1 Prpf38a Castor2 Ccn4 Vamp5 Or6k3 Stn1 Adam17
Il18r1 Serpinb6a Dus2 Kdm4c DCAF8L1 Cd300c Tspan12 Eppin H4C15 Proc Ccl27a Tnni3 Trmu Papolb Prmt2 Smlr1 Crybb3 Atp6v1f Ppp2r5b Hook3 Cxcl17 Gad1 Pax4 Arid3a Tmem59l
SLX1A Ahcyl2 Slc14a2 Agxt Utp15 Trim43b Ntn4 ZNF454 OR13F1 Pik3c3 Arx Gask1b ALPP Nampt Psme4 Plppr1 OR14A2 Txn2 Gata1 Tspan32 Nudt22 Pycr2 Mlxipl Degs1 Zfp2
Cep70 Lypd3 DDTL Lrrc41 Fem1c Zfp503 Rimbp2 Or10g9 Klhl8 Tspyl1 Gfod2 Ccl19 Zan Or6b3 Dusp10 OR5M1 Nol3 Pemt SLCO1A2 Rbm4 Mtrfr Cbarp ZNF429 Atp5mf SSX4B
Topors Or10s1 Nectin4 Ipo9 Numa1 Psmc3ip P2ry6 Spmip3 Cpne2 Phlpp2 Mettl27 Hepacam2 Scyl3 Clptm1l Snrpd2 Tbk1 Cripto Pcdhga9 Ndufc1 Slc25a32 Izumo1 Prl Apol7a Itih2 Samd7
Rabep2 Zfp217 Med4 Stard3 Fscn3 Tmprss11e Ppp4r3c1 Nmt1 Lime1 Ttc39c Ndufb11 Or3a1 Mbd3l1 Parn Gnpda1 Fstl4 Cdc5l Fam168a Sfi1 Cxcl3 Smdt1 Spop Pde6g Gstm1 Amer1
Cdk16 Hook2 Tmem128 Kmt5a Six1 Taf7 Rhebl1 Sft2d1 Gml Pex26 Alpk3 Or9i1 OR4C16 ZNF233 Bzw2 Romo1 Bmp3 Enox2 Pcdha11 Cnih4 Cmtm8 Aldh16a1 Pate1 Gdf9 Gp1bb
Calhm3 Mterf4 Or2i1 Ube2n Pdpk1 OR8K5 Ptchd3 Nipsnap3a Dennd6b Tigd4 Nxn Sppl2a Zbtb4 Or4d10 Adora2b Parp9 Csnk2a2ip Ldlr Gpr180 Pet117 Dnttip2 Trappc13 Slc17a2 Or5k3 Csta1
Sel1l2 Acan St6gal2 RBMXL3 Tmem248 Nkain1 Perm1 Arl5b Wdr72 Cct3 Usp32 Inka2 ZNF398 Ap3s2 Ltbp3 Mppe1 Pkd2l1 DYNLT1 Cdh19 Ipo8 Ctso SLC60A2 Or10z1 Ibsp Pex2
Prkd1 Map3k21 Cox5b Fpr1 Arhgef9 Qrfp Tial1 Gbp2 Tectb OR5L1 Pcdhac1 Casp12 Micos13 Ddx23 Srsf4 Tac4 Smoc1 Tnfrsf11a Dars2 Tlr3 Or2y1 Lipc Pigr Zswim2 P2ry12
Tagap Gfi1b Srp54a Lipi Sugt1 Ryk Kat14 Fbxl5 Pkp4 Xrcc6 Or5b21 Tefm Thsd4 Unc13d Tbc1d8b Fibp Pcdhga12 TAS2R4 Pnpla8 TAS2R3 Lgals12 OR2AK2 Tbc1d9 Ciz1 CYP4F12
Pcdhac2 Stpg2 Topaz1 H2bc4 Tnks2 Cfap251 Unc93a Or51g1 Cidea Ccdc77 Ikzf3 Sycp1 CKMT1B Vps25 Praf2 Mapre2 Dda1 CDY2A Lrrc17 Kif13b Sf1 Sipa1 Socs4 Mrpl41 Isca1
Atp6v0e Zfp385b Brinp3 Areg Arvcf Sike1 Tmx3 Nrp1 Fam170b Pabpc1l2b Psme2 Serpina9 Sgpp2 Zfp239 Ca4 Npvf Taf4b Ceacam20 Ly6k Ms4a12 Tnfrsf1b Reep2
